Disease: pseudohypoparathyroidism type 1A
Species: Mus musculus
Database: Rat Genome Database disease ontology annotations
Description: A pseudohypoparathyroidism that characterized by shortening and widening of long bones located in the hand or located in the foot along with short stature, obesity, rounded face, and lack of responsiveness to parathyroid hormone that has material basis in a mutation resulting in loss of function of the Gs-alpha isoform of the GNAS gene on the maternal allele. This results in expression of the Gs-alpha protein only from the paternal allele.
Identifier: DOID:0080053
Synonyms: Albright's hereditary osteodystrophy; Albright hereditary osteodystrophy; Albright hereditary osteodystrophy with multiple hormone resistance; PHP1A; PHP IA; pseudohypoparathyroidism 1A
Parent terms: is a pseudohypoparathyroidism
Evidence codes: IAGP association of genotype and phenotype; ISO sequence orthology

Genes annotated directly (2):
- Gnas (GNAS complex locus): IAGP from MouseDO; ISO from OMIM; ISO from ClinVar PMID:10980525; 2 more
- Pthlh (parathyroid hormone-like peptide): IAGP from MouseDO
